Organism: Homo sapiens
Source: ChEA3 tissue library, muscle
Content: genes co-expressed with the factor in samples of this tissue

Co-expressed genes (300):
NUP133, RBM26, NUCKS1, FAM199X, ZBTB33, CCDC117, DCLRE1A, RNF138, SLAIN1, SDE2, U2SURP, YOD1, GPBP1, USP1, IREB2, TFAM, NUP205, ZIC5, CKMT1B, CCSAP, CDC7, NUP155, RBM11, RADX, SERBP1,
EXO1, UBA2, HAUS6, RFC5, RPRD1A, BARHL2, SPDYC, MRE11, RBBP4, RP5-862P8.2, ZNF678, CRYGD, DCP2, HOXD13, AGK, MNX1, NKX2-8, PHF6, ALG6, DHFR, ZIC2, SIKE1, POLA1, NUP43, CKMT1A,
SMC1A, HLTF, LARS1, CDC25A, BCOR, TOPBP1, SCML2, PDX1, XPO1, FANCI, NMU, MSH2, RP6-24A23.6, IRS4, CNOT1, CKAP5, NUP210, NUP107, HMX2, DMBX1, RDM1, ZNF644, RFC3, DIS3, FANCD2,
FIGNL1, MSH6, NKX2-1, BLM, LBR, FMR1, DENND11, DCAF16, TRIM33, ATAD5, BRCA1, NKX2-4, SASS6, DTL, PBRM1, SRP9, NUP153, CSE1L, CAMKV, WAPL, PAXBP1, PARP1, RPS2, ARHGAP19, FOXB1,
MTF2, NKX2-2, BCLAF1, SFTA3, MTREX, INTS2, MPHOSPH9, RBM27, ZGRF1, TOMM20, NUP62CL, DEK, PRDM13, GLO1, LRRC40, CCNT1, ZC3H11A, NUSAP1, ZNF146, TRAPPC8, DACH1, WDR33, HOOK1, RP11-819M15.2, CPSF6,
ZZZ3, MCM4, DDX17, CTDSPL2, AP000936.1, DUSP9, MAP7D2, RPS4X, MAD2L1, PUM1, GTF3C3, DENND6A, MATR3, SUV39H2, RAD51AP1, SUDS3, THOC2, HMGN2, HEY1, MAGEB2, AC007919.18, NEMP1, CCP110, DESI2, MZT1,
TSNAX, DEPDC1, PLAC1, NUP160, GSTM3P1, MIER3, CNOT6, PMAIP1, LMBR1, MIS12, LCORL, E2F2, CDT1, SEPTIN3, MCM3, LPGAT1, E2F6P4, TPR, NCAPD3, INTS7, HMX1, ZBTB10, KNTC1, CDC6, EPB41,
RRM1, RRP1B, USP9X, DNA2, FOXG1, BEX5, PPP6R3, ERCC6L, UTF1, FANCM, FAM169A, PPP4R2, YWHAE, GINS1, RRM2P3, EEF1G, NCAPG2, TMPO, SF3B1, SP1, KBTBD6, TADA1, ELP1, FOXC1, KLRG2,
PRIM1, TASOR, TOP2B, DARS2, SUZ12, FANCL, TP73, GPR180, ANP32E, GMPS, RP11-746P2.3, H2BW1, PKN2, ABCD3, CDC45, DLX4, CDK1, TCERG1, CHML, TOP2A, BORA, NUDT21, ZFP62, SCML1, RBBP7,
SPRTN, LARGE2, TAF9B, SMIM45, POGK, LIN9, SMARCC1, INTS8, MCM2, RBAK, SLF1, CEP295, ZIC3, VPS54, AGTPBP1, HMG20A, NOL11, SPAST, SMC4, NEK4, GPRASP2, FBXO5, EN2, TICRR, QSER1,
ZNF770, CEP57, NDC1, PHIP, LARP1B, HOXD10, NSD1, CBY2, RSBN1, RNASEH2A, SF3B3, CARMIL3, MARCHF7, OBI1, MYBL2, NDFIP2, PRC1, ZNF614, MCM8, USP37, TLK2, LARP4, GABPA, RAD54B, FANCA,
RFC4, NVL, HNRNPA1, DICER1, LUC7L2, MIB1, MCM10, ERI2, ZWINT, NKRF, MYT1, CALCB, CEP97, SYNGR4, PPP1CC, HMGN1, FAM135A, POT1, BEND4, ETNK1, ZMYM1, PRPSAP2, RPAP3, PANK3, KLHL23

Transcription factor: ZNF24 (zinc finger protein 24)
